Disease: cataract 48
Species: Mus musculus
Database: Alliance of Genome Resources disease annotations
Description: A cataract that has material basis in homozygous mutation in the DNMBP gene on chromosome 10q24 and is characterized by infantile or early-childhood cataracts and visual impairment.
Identifier: DOID:0070354
Synonyms: CTRCT48; DNMBP-RELATED CONDITION
Parent terms: is a autosomal recessive disease; is a cataract
Evidence codes: IEA electronic annotation

Associated genes (3):
- Dnmbp (dynamin binding protein): implicated via orthology, IEA based on DNMBP (Hsa)
- Tiam2 (T cell lymphoma invasion and metastasis 2): implicated via orthology, IEA based on sif (Dme)
- Tiam1 (T cell lymphoma invasion and metastasis 1): implicated via orthology, IEA based on sif (Dme)
